# MP_ABNORMAL_RETINA_BLOOD_VESSEL_MORPHOLOGY

Organism: Mus musculus
Source: MSigDB 2026.2.Mm, Mammalian Phenotype Ontology

any structural anomaly of any of the blood vessels supplying the retina

Members (265):
Atp13a3, Ccbe1, Arhgap18, Fndc3a, Zfp871, Gapdh, Stoml1, Fah, Lrp5, Rabgap1, Hltf, Btbd8, Nosip, Cdc123, Slc25a24, Trmt1, Me3, Foxk2, Atp9a, Sgip1, Colgalt2, Elapor1, Zbtb24, Tmeff2, Aif1,
Adsl, Hcfc2, Cacna2d4, Ccnt2, Cs, Tspyl5, Gabpb2, Ppfia2, Aff2, Pax2, Ube2a, Milr1, Tnpo2, Anks1, Trappc8, Foxn2, Zfp827, Tube1, Gdi2, Wsb2, Smoc1, Gxylt2, Tbx3, Id3, Cdk5rap3,
Cox14, Zfp459, Atp8b1, Nub1, Slc25a10, Tat, Atxn7l3, Eif3f, Fbxw17, 4930444P10Rik, Slc44a1, Ugt2b38, Cmpk1, Prom1, Flywch2, Jtb, Gt(ROSA)26Sor, Axin2, Cbs, Nos1ap, Ggps1, Cr1l, Nsmce1, Cyb561, Timp3,
Mmrn2, Zfp280c, Gimap7, Asb2, Trim68, Shox2, Abca13, Gmps, Bex2, Metap1, Fkbp1b, Dbnl, Sema3e, Lpp, Fgd5, Sdc4, Slc44a3, Rom1, Dnajb11, Elovl5, Sppl2b, Elk3, Fbp2, Fancd2, Pcsk1,
Elp4, Iqcm, Cstdc3, Ostf1, Trim31, Ptp4a1, Vstm2l, Lactb, Calhm4, Gdf2, Pbx4, Anxa3, Taok1, Fads6, Tax1bp3, Col18a1, Rimoc1, Tulp1, Katnal1, Lrfn5, Trim3, Peak1, Rxylt1, Sirt5, Hps6,
Bcorl1, Col28a1, Pkig, Prkd3, Inhbb, Frmd4a, Crx, Plac8, Mapt, Ifit1bl2, Mrm2, Lama1, Kirrel1, Pdhb, Tmcc2, Gdf6, Adora2b, Rnf10, Fam135a, Fam162a, Lrrc38, Thtpa, Borcs7, Eif4g1, Notch1,
Aldh1l1, Nxn, Actrt3, Syne2, Skic8, Ly6l, Paox, Cep250, Slc27a3, Cstf3, Dnai7, C2cd5, Bloc1s5, Nudt13, Pcdhb9, Vwa8, Ubash3a, Jade3, S1pr3, Galk2, Gjc3, Dhx16, Gtf2ird1, Lpar6, Pdgfrb,
Tspan12, Jmjd6, Dst, Tspan8, Epc2, Abcg8, Klk5, Shisal1, Sox2, Ndufa8, Atp10a, Spmip2, Uroc1, Lrrc51, Ints15, Rnf38, Gng12, Pnma8b, Notch4, Prkab1, Cnga1, Klhl5, Fam161a, Msmb, Angptl4,
Marveld3, Ifi27l2a, Lpgat1, Cyp4f14, Xrcc5, Stx5a, Brd4, Reep3, Fgf13, Med27, Dhx40, Bcap29, Hnf4a, Septin2, Prkcq, Ift81, Rcn1, Kcng1, Nphp4, Amt, Gpr25, Thnsl2, Gfpt2, Atp5mc2, Cfap97d1,
Cyria, Wbp1, Cdc42ep1, Nrp1, Cyp7a1, Nbas, Mpdz, Notch3, Ttc17, Prickle3, Mov10, Gnb1l, Dis3, Ncald, Syde1, Slc22a7, Lipt1, Csnk1g2, Bccip, Unc80, Gna13, Mipol1, Ipo8, Chic1, Syp,
Sox4, Ltbp4, Rpain, Strn4, Pard3b, Pdhx, Dnajc27, Spryd3, Hpdl, Ubr7, Ift172, Pde6b, Bltp1, Ier5l, Emc8

Exact source: MP:0010097
